# early phagosome (GO:0032009)

Organism: Caenorhabditis elegans
Source: WormEnrichr library GO Cellular Component AutoRIF Predicted zscore
Set type: genes predicted for the term from their co-expression with genes already linked to it

Genes (200):
lsy-22, nhr-46, T09B4.5, ndrr-2, attf-2, bath-9, rme-4, spat-3, die-1, miz-1, coh-1, K10B3.5, dpy-22, pqn-39, zer-1, ags-3, swan-2, sam-4, mbk-2, F18C5.10, fbxc-51, sli-1, efn-4, mec-8, unc-108,
F54B11.5, ebax-1, toe-4, F18H3.4, ZK484.3, fox-1, memo-1, F38B7.3, F26F12.3, C01G6.4, pbrm-1, olrn-1, K04C1.2, R09F10.3, M02E1.1, gmeb-1, nsy-1, mab-20, lin-59, zfp-1, C05D9.7, sma-9, baz-2, C06E1.1, htz-1,
tbc-1, snx-27, pkn-1, tam-1, F54C8.6, K12H6.6, dpy-27, nhr-4, dpy-28, pqn-65, B0546.4, src-1, alg-2, M163.1, F53A2.9, Y39G10AR.11, F46H5.4, sec-3, taf-12, rab-14, ain-2, sop-2, unc-51, nhl-3, ten-1,
tol-1, ipla-2, csk-1, nrde-3, egl-27, sax-3, sek-1, frm-7, scd-1, dpy-21, hpk-1, bet-2, cnt-2, Y44A6C.1, C35E7.5, gsp-2, wshc-2, elks-1, bath-43, atf-7, lin-66, ced-9, lgg-1, C18B12.4, chd-7,
atg-2, cdl-1, sea-2, ptp-3, C33A11.2, F44F1.6, K10C3.4, sor-1, lgg-2, pqn-53, pkhm-2, K11G12.6, T19H5.4, bed-1, wnk-1, ztf-29, xpo-1, nhr-71, skr-19, Y43F8C.3, bltp-3B, gei-4, F59C12.3, F13C5.2, jmjd-2,
asd-1, ztf-13, mig-2, rab-8, ksr-1, chdp-1, swsn-7, atg-18, dct-1, rbr-2, C14A11.9, C09E7.4, F58D5.5, K09F5.6, cht-1, pqn-21, EEED8.15, T26C12.3, F48F7.6, tres-1, hel-1, csb-1, C52B9.8, elt-1, atg-13,
ZK1053.4, sax-1, scrm-1, siah-1, ogt-1, epn-1, set-16, cbp-1, swsn-1, fkh-7, toca-1, mig-38, C16E9.2, cdc-25.2, arrd-4, swsn-4, atf-6, his-72, ceh-58, F31A3.5, C07D10.5, myrf-2, swan-1, let-526, vps-32.1,
egrh-1, nfya-1, daf-3, F36D4.5, pxd-1, magi-1, epg-7, cam-1, ldb-1, F09G2.2, daf-1, R04E5.8, cpt-1, dip-2, cdk-4, cls-3, hrpa-1, ubc-3, chd-3, unc-84, spc-1, nhr-20, inx-3, sup-26, cdc-14
